ZNF787 (Homo sapiens): relations recorded in curated interaction databases

ZNF787 interacts with BMI1 (BioGRID) [PMID 24457600]; CDK5RAP3 (BioGRID) [PMID 33961781]; CUL3 (BioGRID) [PMID 35563538]; DDRGK1 (BioGRID) [PMID 32807901]; ESR1 (IntAct/BioGRID) [PMID 31527615]; ESR2 (BioGRID) [PMID 29509190]; FGFBP1 (BioGRID) [PMID 33961781]; FMNL1 (BioGRID) [PMID 23182705]; GATA4 (BioGRID) [PMID 35182466]; IL7R (BioGRID) [PMID 23151878]; MOB1B (BioGRID) [PMID 33961781]; MOV10 (BioGRID) [PMID 22658674]; MYC (BioGRID) [PMID 35013218]; MYCN (BioGRID) [PMID 35013218]; MYH9 (BioGRID) [PMID 35831314]; NBR1 (BioGRID) [PMID 33545068]; NOTCH2 (BioGRID) [PMID 33961781]; OGT (BioGRID) [PMID 32994395]; P4HA3 (IntAct/BioGRID) [PMID 28514442, 33961781]; PLEKHA4 (BioGRID) [PMID 31091453]; PNLIP (IntAct/BioGRID) [PMID 28514442]; PRNP (BioGRID) [PMID 36543142]; PTEN (BioGRID) [PMID 15717329]; RNF2 (BioGRID) [PMID 24457600]; SMARCE1 (BioGRID) [PMID 33961781].
ZNF787 interacts with SNRNP70 (BioGRID) [PMID 29802200]; SOX2 (IntAct/BioGRID) [PMID 23667531]; STBD1 (BioGRID) [PMID 33961781]; TMEM63C (BioGRID) [PMID 33961781]; TOLLIP (BioGRID) [PMID 33545068]; TRIM25 (BioGRID) [PMID 29117863]; UFL1 (BioGRID) [PMID 32807901]; WIPI1 (BioGRID) [PMID 33499712]; ZNF460 (BioGRID) [PMID 33961781]; ZRANB1 (BioGRID) [PMID 35944360].